Organism: Bos taurus
Source: Gene Ontology annotations
Aspect: molecular function
Evidence codes: IEA electronic annotation

Genes annotated directly (1):
- DHCR24 (24-dehydrocholesterol reductase): enables, IEA

GO term: Delta24(24-1) sterol reductase activity
Catalysis of the reaction: ergosterol + NADP+ = ergosta-5,7,22,24(24(1))-tetraen-3beta-ol + H+ + NADPH.
Identifier: GO:0000246
Synonyms: D24(24-1)-sterol reductase activity; sterol delta-24(28) methylene reductase activity; sterol delta-24(28) reductase activity
Parent terms: is a oxidoreductase activity, acting on the CH-CH group of donors, NAD or NADP as acceptor
